Organism: Homo sapiens
Source: Enrichr library Rummagene signatures
Set type: gene sets mined from supplementary tables of open-access papers
Resource: https://rummagene.com/

Labelled down (66):
- AAMP (angio associated migratory cell protein)
- ACTC1 (actin alpha cardiac muscle 1)
- ACTG2 (actin gamma 2, smooth muscle)
- ACTN1 (actinin alpha 1)
- AGL (amylo-alpha-1,6-glucosidase and 4-alpha-glucanotransferase)
- ALDH1B1 (aldehyde dehydrogenase 1 family member B1)
- ALDH3A1 (aldehyde dehydrogenase 3 family member A1)
- ALDOA (aldolase, fructose-bisphosphate A)
- APIP (APAF1 interacting protein)
- B4GALT7 (beta-1,4-galactosyltransferase 7)
- CASQ1 (calsequestrin 1)
- CHSY1 (chondroitin sulfate synthase 1)
- COQ8A (coenzyme Q8A)
- DCAF13 (DDB1 and CUL4 associated factor 13)
- DNMT1 (DNA methyltransferase 1)
- FASTKD2 (FASTK mitochondrial RNA regulator 2)
- FBP2 (fructose-bisphosphatase 2)
- GOT1 (glutamic-oxaloacetic transaminase 1)
- HES1 (hes family bHLH transcription factor 1)
- HMGA1 (high mobility group AT-hook 1)
- HSPA5 (heat shock protein family A (Hsp70) member 5)
- HUWE1 (HECT, UBA and WWE domain containing E3 ubiquitin protein ligase 1)
- HYAL2 (hyaluronidase 2)
- IRX1 (iroquois homeobox 1)
- KCNJ11 (potassium inwardly rectifying channel subfamily J member 11)
- LARGE1 (LARGE xylosyl- and glucuronyltransferase 1)
- LDHA (lactate dehydrogenase A)
- MAP1S (microtubule associated protein 1S)
- MCM2 (minichromosome maintenance complex component 2)
- MCM3 (minichromosome maintenance complex component 3)
- MED22 (mediator complex subunit 22)
- MED6 (mediator complex subunit 6)
- MSX1 (msh homeobox 1)
- MT-CO3 (mitochondrially encoded cytochrome c oxidase III)
- MYL1 (myosin light chain 1)
- MYOD1 (myogenic differentiation 1)
- MYOM2 (myomesin 2)
- NAP1L4 (nucleosome assembly protein 1 like 4)
- NFATC4 (nuclear factor of activated T cells 4)
- NPEPL1 (aminopeptidase like 1)
- P2RX3 (purinergic receptor P2X 3)
- PBX2 (PBX homeobox 2)
- PDHA1 (pyruvate dehydrogenase E1 subunit alpha 1)
- PFKFB1 (6-phosphofructo-2-kinase/fructose-2,6-biphosphatase 1)
- PFKP (phosphofructokinase, platelet)
- PFN1 (profilin 1)
- PGAM2 (phosphoglycerate mutase 2)
- PGK1 (phosphoglycerate kinase 1)
- POLE (DNA polymerase epsilon, catalytic subunit)
- PRPF19 (pre-mRNA processing factor 19)
- PTK7 (protein tyrosine kinase 7 (inactive))
- PTX3 (pentraxin 3)
- PUM3 (pumilio RNA binding family member 3)
- RAB1B (RAB1B, member RAS oncogene family)
- RAB1C (RAB1C, member RAS oncogene family (pseudogene))
- RRP15 (ribosomal RNA processing 15 homolog)
- S100A10 (S100 calcium binding protein A10)
- SET (SET nuclear proto-oncogene)
- SETSIP (SET like protein)
- SLC16A3 (solute carrier family 16 member 3)
- SOBP (sine oculis binding protein homolog)
- SRPK1 (SRSF protein kinase 1)
- TPM1 (tropomyosin 1)
- TWF2 (twinfilin actin binding protein 2)
- UGDH (UDP-glucose 6-dehydrogenase)
- WLS (Wnt ligand secretion mediator)

Gene list: PMC6858782-12864 2019 6240 MOESM6 ESM.xlsx-P5 P0 DE down-Gene Name
Study: PMC6858782
